# positive regulation of centriole elongation

Organism: Xenopus tropicalis
Source: Gene Ontology annotations
Aspect: biological process
Evidence codes: IBA biological aspect of ancestor

Any process that activates or increases the frequency, rate or extent of centriole elongation.

Genes annotated directly (2):
- cep120 (centrosomal protein 120kDa): involved in, IBA
- ppp1r35 (protein phosphatase 1 regulatory subunit 35): involved in, IBA

Identifier: GO:1903724
Synonyms: up regulation of centriole elongation; up-regulation of centriole elongation; upregulation of centriole elongation
Parent terms: is a positive regulation of centriole replication; is a regulation of centriole elongation
Regulates: positively regulates centriole elongation
